mitochondrial outer membrane translocase complex
Gallus gallus, Gene Ontology annotations

A large complex of the mitochondrial outer membrane that mediates transport of proteins into all mitochondrial compartments.

Identifier: GO:0005742
Synonyms: mitochondrion outer membrane translocase complex
Parent terms: is a outer mitochondrial membrane protein complex
Child terms with annotated genes: SAM complex (3); TOM complex (3)
Aspect: cellular component
Evidence codes: IBA biological aspect of ancestor; IEA electronic annotation

Genes annotated directly (5):
- TOMM7 (translocase of outer mitochondrial membrane 7): part of, IEA
- TOMM22 (translocase of outer mitochondrial membrane 22): part of, IBA
- TOMM20 (translocase of outer mitochondrial membrane 20): part of, IEA; IBA
- TOMM6 (translocase of outer mitochondrial membrane 6): part of, IEA
- TOMM5 (translocase of outer mitochondrial membrane 5): part of, IEA; IBA

Further genes annotated to more specific terms (5):
MTX2 MTX3 TRABD SAMM50 MUL1
